membrane to membrane docking
Bos taurus, Gene Ontology annotations

The initial attachment of a membrane to a target membrane, mediated by proteins protruding from the two membranes. Docking requires only that the membranes come close enough for the proteins to interact and adhere.

Identifier: GO:0022614
Synonyms: membrane-membrane docking
Parent terms: is a membrane docking
Aspect: biological process
Evidence codes: IEA electronic annotation

Genes annotated directly (1):
- MSN (moesin): involved in, IEA
